Organism: Homo sapiens
Source: Harmonizome dataset PFOCR Pathway Figure Associations 2023
Set type: pathway

Genes (10):
- STAT3 (signal transducer and activator of transcription 3)
- BMP4 (bone morphogenetic protein 4)
- SMAD4 (SMAD family member 4)
- SMAD2 (SMAD family member 2)
- LIFR (LIF receptor subunit alpha)
- LIF (LIF interleukin 6 family cytokine)
- BMPR2 (bone morphogenetic protein receptor type 2)
- SMAD1 (SMAD family member 1)
- SMAD3 (SMAD family member 3)
- SMAD5 (SMAD family member 5)

Set: PMC3159104__F4
Extrinsic signal pathways for regulating pluripotency during reprogramming (Pathway Figure Optical Character Recognition, )
Study: PMC3159104
Link: https://pfocr.wikipathways.org/figures/PMC3159104__F4.html
